Organism: Mus musculus
Source: MSigDB 2026.2.Mm, Mammalian Phenotype Ontology

Members (11):
Ing1, Mapkapk5, Mtf2, Cdkn2a, Sirt2, Trp53, Dino, Nono, Cdkn1a, Pcbp4, Smurf2

Gene list: MP_DELAYED_CELLULAR_REPLICATIVE_SENESCENCE
slower progression of the process in which a cell progresses from its inception to the end of its lifespan, which occurs as the cell continues cycles of growth and division
Exact source: MP:0008009
